microRNA set: NONHSAG040603
Species: Homo sapiens
Database: miEAA, NPInter mature

microRNAs (51):
hsa-miR-196b-3p, hsa-miR-376b-3p, hsa-miR-335-3p, hsa-miR-106b-3p, hsa-miR-19b-1-5p, hsa-miR-3529-5p, hsa-miR-301b-3p, hsa-miR-551a, hsa-miR-412-3p, hsa-miR-4429, hsa-miR-376c-3p, hsa-miR-302b-3p, hsa-miR-372-3p, hsa-miR-520b-3p, hsa-miR-301a-3p, hsa-miR-376a-3p, hsa-miR-302d-3p, hsa-miR-4295, hsa-miR-320b, hsa-miR-379-3p, hsa-miR-320d, hsa-miR-6893-3p, hsa-miR-18a-3p, hsa-miR-152-3p, hsa-miR-6835-3p,
hsa-miR-520a-5p, hsa-miR-18b-5p, hsa-miR-373-3p, hsa-miR-130b-3p, hsa-miR-106a-3p, hsa-miR-302a-3p, hsa-miR-320c, hsa-miR-93-3p, hsa-miR-520c-3p, hsa-miR-224-5p, hsa-miR-526b-3p, hsa-miR-520e-3p, hsa-miR-370-3p, hsa-miR-3666, hsa-miR-454-3p, hsa-miR-130a-3p, hsa-miR-520f-3p, hsa-miR-877-3p, hsa-miR-338-3p, hsa-miR-485-3p, hsa-miR-551b-5p, hsa-miR-519d-3p, hsa-miR-20b-3p, hsa-miR-223-3p, hsa-miR-520d-5p,
hsa-miR-302e
